# AMPA glutamate receptor complex

Organism: Xenopus tropicalis
Source: Gene Ontology annotations
Aspect: cellular component
Evidence codes: IBA biological aspect of ancestor

An assembly of four or five subunits which form a structure with an extracellular N-terminus and a large loop that together form the ligand binding domain. The C-terminus is intracellular. The ionotropic glutamate receptor complex itself acts as a ligand gated ion channel; on binding glutamate, charged ions pass through a channel in the center of the receptor complex. The AMPA receptors mediate fast synaptic transmission in the CNS and are composed of subunits GluR1-4, products from separate genes. These subunits have an extracellular N-terminus and an intracellular C-terminus.

Genes annotated directly: part of, IBA (20):
abhd6, cacng2, cacng3, cacng4, cacng5, cacng7, cacng8, gria1, gria2, gria3, gria4, grid1, grid2, grik5l, shisa6, shisa8, shisa9, vwc2, vwc2l, vwc2l.2

Identifier: GO:0032281
Synonyms: alpha-amino-3-hydroxy-5-methyl-4-isoxazolepropionic acid selective glutamate receptor complex; AMPA-selective glutamate receptor complex
Parent terms: is a ionotropic glutamate receptor complex
